Gene set: TSPAN7
Organism: Homo sapiens
Source: Harmonizome dataset MSigDB Cancer Gene Co-expression Modules
Set type: co-expressed gene
Association: gene-gene associations by co-expression of genes across collections of microarray samples
Measurement: gene expression by microarray or RNA-seq
tetraspanin 7. The protein encoded by this gene is a member of the transmembrane 4 superfamily, also known as the tetraspanin family. Most of these members are cell-surface proteins that are characterized by the presence of four hydrophobic domains. The proteins mediate signal transduction events that play a role in the regulation of cell development, activation, growth and motility. This encoded protein is a cell surface glycoprotein and may have a role in the control of neurite outgrowth. It is known to complex with integrins. This gene is associated with X-linked mental retardation and neuropsychiatric diseases such as Huntington's chorea, fragile X syndrome and myotonic dystrophy. [provided by RefSeq, Jul 2008] (NCBI Entrez Gene Database, 7102)
Link: http://www.broadinstitute.org/gsea/msigdb/cards/GNF2_TM4SF2

Genes (26):
DIRAS2 SLC12A5 PGBD5 SH3GL2 HPCAL4 FAIM2 ATP2B2 SNAP91 SV2A STXBP1 TSPAN7 RALYL SNAP25 SYN1 KIF3C RUNDC3A PHYHIP GNAO1 CLIP3 SV2B DNM1 CA11 TAGLN3 BSN NMNAT2
NAP1L2
